# DR1

Organism: Homo sapiens
Source: miEAA, miRTarBase mature

microRNAs (122):
hsa-miR-1236-3p hsa-miR-1247-3p hsa-miR-125b-2-3p hsa-miR-136-5p hsa-miR-137-3p hsa-miR-155-5p hsa-miR-1827 hsa-miR-20a-3p hsa-miR-25-5p hsa-miR-3117-3p hsa-miR-3120-3p hsa-miR-3121-5p hsa-miR-3153 hsa-miR-3165 hsa-miR-3169 hsa-miR-3185 hsa-miR-320a-3p hsa-miR-340-5p hsa-miR-3616-5p hsa-miR-363-5p hsa-miR-3664-3p hsa-miR-3680-3p hsa-miR-375-3p hsa-miR-384 hsa-miR-3909
hsa-miR-3929 hsa-miR-4259 hsa-miR-431-5p hsa-miR-4327 hsa-miR-4425 hsa-miR-4433a-3p hsa-miR-4457 hsa-miR-4478 hsa-miR-4495 hsa-miR-450a-1-3p hsa-miR-450b-5p hsa-miR-4529-5p hsa-miR-4635 hsa-miR-4649-3p hsa-miR-4659a-3p hsa-miR-4659b-3p hsa-miR-4666b hsa-miR-4668-5p hsa-miR-4670-3p hsa-miR-4683 hsa-miR-4686 hsa-miR-4691-5p hsa-miR-4695-5p hsa-miR-4709-3p hsa-miR-4715-5p
hsa-miR-4722-5p hsa-miR-4753-3p hsa-miR-4759 hsa-miR-4768-3p hsa-miR-4768-5p hsa-miR-4799-5p hsa-miR-485-5p hsa-miR-499a-3p hsa-miR-499b-3p hsa-miR-501-5p hsa-miR-5011-3p hsa-miR-507 hsa-miR-510-5p hsa-miR-512-5p hsa-miR-513a-5p hsa-miR-513b-5p hsa-miR-513c-5p hsa-miR-515-5p hsa-miR-519e-5p hsa-miR-548a-5p hsa-miR-548ab hsa-miR-548ad-5p hsa-miR-548ae-5p hsa-miR-548ak hsa-miR-548am-5p
hsa-miR-548ap-5p hsa-miR-548aq-5p hsa-miR-548ar-5p hsa-miR-548as-5p hsa-miR-548au-5p hsa-miR-548ay-5p hsa-miR-548az-5p hsa-miR-548b-5p hsa-miR-548bb-5p hsa-miR-548c-5p hsa-miR-548d-5p hsa-miR-548h-5p hsa-miR-548i hsa-miR-548j-5p hsa-miR-548n hsa-miR-548o-5p hsa-miR-548t-5p hsa-miR-548w hsa-miR-548y hsa-miR-557 hsa-miR-5571-3p hsa-miR-5571-5p hsa-miR-559 hsa-miR-5690 hsa-miR-573
hsa-miR-590-3p hsa-miR-629-3p hsa-miR-6507-5p hsa-miR-6515-3p hsa-miR-665 hsa-miR-6733-5p hsa-miR-6739-5p hsa-miR-6745 hsa-miR-6780a-3p hsa-miR-6792-3p hsa-miR-6809-3p hsa-miR-6833-3p hsa-miR-6852-3p hsa-miR-6875-3p hsa-miR-6884-5p hsa-miR-6888-5p hsa-miR-7111-3p hsa-miR-7160-5p hsa-miR-7975 hsa-miR-8080 hsa-miR-8083 hsa-miR-942-5p
